microRNA set: lipid droplet (GO:0005811)
Species: Rattus norvegicus
Database: miEAA, GO Annotations indirect mature

microRNAs (8):
rno-miR-1-3p, rno-miR-133b-5p, rno-miR-146a-5p, rno-miR-17-5p, rno-miR-29a-3p, rno-miR-29b-3p, rno-miR-29c-3p, rno-miR-351-3p
